MP_ABNORMAL_MESANGIAL_CELL_MORPHOLOGY
Mus musculus, MSigDB 2026.2.Mm, Mammalian Phenotype Ontology

any structural anomaly of the modified smooth muscle cells that are interposed between endothelial cells and the basement membrane in the central or stalk region of the capillary tuft of the renal glomerulus, which regulate blood flow by their contractile activity, and secrete extracellular matrix, prostaglandins, and cytokines; mesangial cells also have phagocytic activity, removing proteins and other molecules trapped in the glomerular basement membrane or filtration barrier

Exact source: MP:0005327

Members (38):
Arhgdia, Bsg, C3, Cd151, Cd2ap, Cebpb, Cfh, Cfi, Clu, Col4a3, Col4a5, Fas, Foxc2, Gadd45a, Gdnf, Gpr4, Hprt1, Kirrel1, Lama5, Lcat, Lyn, Mark2, Mta2, Nfe2l2, Nos3,
Notch2, Nphs1, Pdgfb, Pdgfrb, Pja2, Pkhd1, Pkn1, Syk, Tnfrsf13b, Traf3ip2, Vegfa, Was, Wt1
